# Ribose-5-P isomerase deficiency

Organism: Homo sapiens
Source: Orphanet rare diseases and associated genes

Ribose-5-P isomerase deficiency is an extremely rare, hereditary, disorder of pentose phosphate metabolism characterized by progressive leukoencephalopathy and a highly increased ribitol and D-arabitol levels in the brain and body fluids. Clinical presentation includes psychomotor delay, epilepsy, and childhood-onset slow neurological regression with ataxia, spasticity, optic atrophy and sensorimotor neuropathy.

Associated genes (1):
- RPIA (ribose 5-phosphate isomerase A): disease-causing germline mutation(s), PMID:14988808 PMID:20499043

Identifier: ORPHA:440706
Parent terms: is a Disorder of pentose phosphate metabolism; is a Leukodystrophy; is a Neurometabolic disease
